Organism: Homo sapiens
Source: Harmonizome dataset HMDB Metabolites of Enzymes
Set type: metabolite
Association: protein-metabolite associations by manual literature curation
Measurement: association by literature curation

Genes (34):
APOA1, APOA4, APOA5, APOB, APOC3, APOE, CD36, CEL, CES1, CETP, CPT1A, CPT1B, CPT2, DGAT1, DGAT2, LIPA, LIPC, LIPE, LIPF, LIPG, LPL, MGLL, MOGAT1, MOGAT2, MOGAT3,
MTTP, P4HB, PLB1, PNLIP, PNLIPRP1, PNLIPRP2, PNPLA3, PNPLA4, SLC27A1

Gene set: TG(22:2(13Z,16Z)/22:5(4Z,7Z,10Z,13Z,16Z)/18:4(6Z,9Z,12Z,15Z))
Link: http://www.hmdb.ca/metabolites/HMDB54565
